Disease: Pancreatitis, Alcoholic
Species: Homo sapiens
Database: DisGeNET, all sources
UMLS: C0376670
Class: Disease or Syndrome

Score 0.3 or more (1):
- PTHLH (parathyroid hormone like hormone)

Score 0.1 to 0.3 (24):
PRSS1, CLDN2, MORC4, RIPPLY1, CASP9, CTRB1, PRSS2, EIF3A, BCAR1, CTRC, PPP1R16B, TRBV27, TRBV20-1, NUP62CL, TBC1D8B, CELA2A, EFHD2, RNF128, DDI2, C1orf87, DNAAF6, PRSS3P2, PRSS3P1, CTRB2

Score below 0.1, mostly text-mined (36):
- CFTR (CF transmembrane conductance regulator)
- SPINK1 (serine peptidase inhibitor Kazal type 1)
- ADH1B (alcohol dehydrogenase 1B (class I), beta polypeptide)
- ALDH2 (aldehyde dehydrogenase 2 family member)
- CEL (carboxyl ester lipase)
- CYP2E1 (cytochrome P450 family 2 subfamily E member 1)
- NAT2 (N-acetyltransferase 2)
- ACP3 (acid phosphatase 3)
- ADH1C (alcohol dehydrogenase 1C (class I), gamma polypeptide)
- ADH4 (alcohol dehydrogenase 4 (class II), pi polypeptide)
- CCK (cholecystokinin)
- CD14 (CD14 molecule)
- DECR1 (2,4-dienoyl-CoA reductase 1)
- GSTM1 (glutathione S-transferase mu 1)
- GSTP1 (glutathione S-transferase pi 1)
- GSTT1 (glutathione S-transferase theta 1)
- HSPA1B (heat shock protein family A (Hsp70) member 1B)
- HSPE1 (heat shock protein family E (Hsp10) member 1)
- KRT8 (keratin 8)
- LAMP2 (lysosome associated membrane protein 2)
- LPL (lipoprotein lipase)
- REG3A (regenerating family member 3 alpha)
- ABCB1 (ATP binding cassette subfamily B member 1)
- SERPINA1 (serpin family A member 1)
- PRSS3 (serine protease 3)
- ASAP2 (ArfGAP with SH3 domain, ankyrin repeat and PH domain 2)
- AKR1A1 (aldo-keto reductase family 1 member A1)
- MRPS30 (mitochondrial ribosomal protein S30)
- PAPOLA (poly(A) polymerase alpha)
- PDAP1 (PDGFA associated protein 1)
- TUSC2 (tumor suppressor 2, mitochondrial calcium regulator)
- TBC1D9 (TBC1 domain family member 9)
- HPGDS (hematopoietic prostaglandin D synthase)
- ASAP1 (ArfGAP with SH3 domain, ankyrin repeat and PH domain 1)
- UGT1A7 (UDP glucuronosyltransferase family 1 member A7)
- MTPAP (mitochondrial poly(A) polymerase)
